Gene list: PMC5000501-12885 2016 2716 MOESM2 ESM.xlsx-miR Up mRNA down-Unnamed 1
Species: Homo sapiens
Database: Enrichr library Rummagene signatures
Study: PMC5000501
Set type: gene sets mined from supplementary tables of open-access papers
Resource: https://rummagene.com/

Labelled up (48):
ID4, SPINK5, HPGD, ADH1A, NEBL, CEACAM7, TNXA, GPX3, CEACAM6, PSG4, PPP1R3C, ADH1C, PEG3, MAL, ATP1A2, CLCA4, LEPR, PSG3, KRT15, CEACAM5, EMP1, HLF, PSG1, TGM1, CYP3A5,
NMU, GPD1L, CILP, SCEL, PTN, TMPRSS11D, CEACAM1, TNXB, KRT4, CYP4B1, ALOX12, CLU, MGLL, ADH1B, ZNF185, ADIPOQ, PSG9, PSG6, CRISP3, ABCA8, PSG8, CEACAM21, PSG7
